NRIR (negative regulator of interferon response)
Homo sapiens, LncTarD

Positively regulated targets (2):
- MYC (MYC proto-oncogene, bHLH transcription factor): Colorectal cancer, interact with protein, cell proliferation(+); PMID 32203166
- FUBP3 (far upstream element binding protein 3): Colorectal cancer, interact with protein, cell proliferation(+); PMID 32203166
